# TAL1 (TAL bHLH transcription factor 1, erythroid differentiation factor)

Organism: Homo sapiens
Source: ChEA3 tissue library, hematopoietic
Content: genes co-expressed with the factor in samples of this tissue

Co-expressed genes (300):
CPOX, TRAK2, RHAG, ANK1, KLF1, SLC25A37, TLCD4, FECH, SPTA1, XK, MINPP1, SPTB, ERFE, GYPA, TFRC, EPB42, EPB41, SLC2A1, KEL, TMOD1, SLC4A1, BMP2K, ABCB10, GMPR, YPEL4,
ALAS2, HEMGN, RAP1GAP, RAB6B, OSBP2, STRADB, HBD, TRIM10, FBXO7, EIF2AK1, AHSP, ALAD, FHDC1, ADD2, MGAT3, AMMECR1, BLVRB, GYPB, HMBS, ABCB6, TFR2, SLC6A9, TNS1, MYL4, CLCN4,
EPOR, MIMS2, DYNLT2, RHCE, PRDX2, RP11-753E22.3, GLRX5, ERMAP, DMTN, KLHDC8A, RPL23AP10, UBAC1, GYPC, OR7D4, SOFU1, DDI2, PLEK2, NUDT4, FAXDC2, C2orf69P4, RIPOR3, RPS4XP1, CDC27, CPEB4, MICAL2,
SLC22A23, WFDC9, CD36, PKLR, ARHGEF12, DNAJC6, HES6, ACTR6P1, NATD1, KRT36, AC017079.3, PAQR9, MFSD2B, SGMS1, NCEH1, ANKRD9, CLCN3, DNAJA4, TRIM58, XPO7, RPL31P63, ARHGEF37, MOB1B, RAB3IL1, MTND1P20,
SELENBP1, JAZF1, RANP2, ALG3P1, FAM117A, TSPAN5, HK1, LXN, SLC6A8, SOX6, RFESD, PTGER3, DLGAP5, MBOAT2, AC138623.1, CCNF, PHOSPHO1, SNRPGP17, AC073850.6, ANKRD30BP1, FOXO3, TMCC2, SMIM1, UROS, FCHO2,
PIGQ, SLFN14, HBG2, MYH10, CRYGA, GFRA4, RPA2P3, GCLM, RHD, STK11, MBNL2, GJC3, AQP1, SACK1D, WNK1, BCL2L1, UROD, KCNH2, CMAS, RILP, MACIR, TPSG1, CTC-436P18.5, FXNP2, NBAS,
H4C13, ACHE, HECTD4, CA2, CDH1, AKR1C1, SETD3, CFAP77, PIP5K1B, KIF26A, SLC25A39, OAT, SLC40A1, STOM, CA1, A4GALT, TMEM63B, SNCA, SMIM5, GCLC, LPIN2, CNRIP1, VN1R42P, CTC-756D1.1, KAT2B,
HDAC7, TANGO2, H4C6, GATA1, TSPAN17, RP11-520B13.8, TENT5C, NUDT4B, NUDT4P2, TPTE, NFIA, BNIP3L, MEOX1, LEPR, ARG2, RNF182, HBM, PRKAR2B, MYO1D, H1-5, TOP1, CR1L, CARMIL3, NFE2, LRRC53,
DHRS13, FRG2HP, H4C4, GDF15, PIK3R2, FZD5, MARCHF3, BBC3, OR7E83P, SLC1A5, TFDP1, ABCC5, ART4, TMBIM1, HBB, H3C12, RANBP10, MFHAS1, H3C11, PPME1, MXI1, GDPD5, BTNL10P, PITHD1, HMMR,
ATOSB, DCAF12, FANCL, H1-3, H2BC9, GFI1B, GAB4, RNF123, CA8, CTSE, RCL1, RP11-216F5.1, KLHDC8B, RACGAP1, CPLANE2, AL358113.1, PIM1, H4C1, IFIT1B, ATP7B, TMEM14C, SLC14A1, NANOGP4, PLEKHH3, CAMKMT,
CLTC, HNRNPH1P3, RYK, PPOX, MRGPRE, ATP7A, FOXO4, MPP1, ABHD5, MOSPD1, HCN3, FAM89A, PPP2R5B, DCUN1D1, LDB1, H1-6, H2BC27P, FBXO30, RPL35AP26, SLC48A1, CHST2, KLF3, H2BC3, RP11-730A19.9, AARS1,
UBXN10, UBXN6, CCNA2, CPSF1P1, PROS1, BPGM, ERI2, TXNDC16, SRXN1, ABCC4, RP11-372E1.7, UBB, TRBV20OR9-2, ULBP1, AGO2, ARL4A, HBG1, HEPACAM2, AC005094.2, MARCHF8, EIF2S2, UTP14C, DYRK3, RRM2, KIF13A
